Organism: Arabidopsis thaliana
Source: Gene Ontology annotations
Aspect: biological process
Evidence codes: IDA direct assay; IEA electronic annotation

Genes annotated directly (1):
- At1g78690p (Phospholipid/glycerol acyltransferase family protein): acts upstream of or within, IDA PMID:21803774

Genes annotated directly: involved in, IEA (4):
- ATS1
- GLY1 (NAD-dependent glycerol-3-phosphate dehydrogenase family protein)
- ATSAC1 (Phosphoinositide phosphatase family protein)
- GPDHp (NAD-dependent glycerol-3-phosphate dehydrogenase family protein)

Further genes annotated to more specific terms (155):
5PTASE11, 5PTase12, 5PTASE13, 5PTase14, AAPT1, AAPT2, ACP4, ARV1, ARV2, AT1G10900, AT1G11880, AT1G13640, AT1G16040, AT1G16560, AT1G17340, AT1G26270, AT1G51040, AT1G53710, AT1G60890, AT1G61280, AT1G63110, AT1G64460, AT1G71710, AT1G73600, AT1G74320,
AT2G01690, AT2G01900, AT2G22530, AT2G32760, AT2G35680, AT2G37440, AT2G45990, AT2G48030, AT3G01380, AT3G14205, AT3G15830, AT3G21530, AT3G27325, AT3G43220, AT3G45740, AT3G47630, AT3G56600, AT3G57170, AT3G58830, AT3G63240, AT4G09760, AT4G17910, AT4G22305, AT4G24160, AT4G26770,
AT4G35530, AT5G04980, AT5G14850, AT5G17250, AT5G20840, AT5G21050, AT5G24240, AT5G35460, AT5G38360, AT5G46850, AT5G56610, AT5G62130, AT5G64090, ATPI4K ALPHA, ATS2, ATSAC1B, BST1, CCT1, CCT2, CDS1, CDS2, CDS4, CDS5, CK1, CLS,
CVL1, CVP2, emb1187, FAB1A, FAB1B, FAB1C, FAB1D, FADA, FRA3, GDPD2, GDPD3, GPAT1, GPAT2, GPAT3, GPAT5, GPAT7, GPAT8, HL, IMPL1, IP5PI, IP5PII, LPAT2, LPAT3, LPAT4, LPAT5,
MIPS1, MTM1, MTM2, PECT1, PEN2, PGP1, PGPS2, PI-4KBETA1, PI-4KBETA2, PI4K GAMMA 1, PI4K GAMMA 4, PI4K GAMMA 7, PIP5K1, PIP5K2, PIP5K3, PIP5K4, PIP5K5, PIP5K6, PIP5K9, PIPK10, PIPK11, PIS1, PIS2, PLDALPHA1, PLDALPHA2,
PLDALPHA3, PLDBETA2, PLDDELTA, PLDEPSILON, PLDGAMMA1, PLDGAMMA2, PLDGAMMA3, PLDP1, PLDP2, PLMT, PMEAMT, PNT1, PSD1, PSD2, PSD3, PSS1, PTEN1, RBL10, RHD4, ROD1, SAC8, SAC9, SEC14, SETH1, SETH2,
SRG3, TOR, VPS34, VTC4, XPL1

GO term: glycerophospholipid metabolic process
The chemical reactions and pathways involving glycerophospholipids, any derivative of glycerophosphate that contains at least one O-acyl, O-alkyl, or O-alkenyl group attached to the glycerol residue.
Identifier: GO:0006650
Synonyms: glycerophospholipid metabolism; phosphoglyceride metabolic process; phosphoglyceride metabolism
Parent terms: is a phospholipid metabolic process; is a glycerolipid metabolic process
Child terms with annotated genes: GPI anchor metabolic process (23); phosphatidylserine metabolic process (2); phosphatidylethanolamine metabolic process (12); CDP-diacylglycerol metabolic process (18); phosphatidylcholine metabolic process (24); phosphatidylglycerol metabolic process (12); phosphatidic acid metabolic process (9); glycerophospholipid biosynthetic process (116); glycerophospholipid catabolic process (3); phosphatidylinositol metabolic process (52)
